FAP-1 messenger RNA (PTPN13 mRNA)
Therapeutic Target Database, patented-recorded target

Gene: PTPN13
Synonyms: hPTPE1 (mRNA); Tyrosine-protein phosphatase non-receptor type 13 (mRNA); Protein-tyrosine phosphatase PTPL1 (mRNA); Protein-tyrosine phosphatase 1E (mRNA); PTPL1 (mRNA); PTP1E (mRNA); PTP-E1 (mRNA); PTP-BAS (mRNA); PNP1 (mRNA); Fas-associated protein-tyrosine phosphatase 1 (mRNA); FAP-1 (mRNA)
Class: mRNA target
EC number: EC 3.1.3.48
Function: May regulate phosphoinositide 3-kinase (PI3K) signaling through dephosphorylation of PIK3R2. Tyrosine phosphatase which regulates negatively FAS-induced apoptosis and NGFR-mediated pro-apoptotic signaling.

Drugs by highest clinical status
Patented: US9217012, 10 (inhibitor)
Investigative: ISIS 18473
